CAAP1 (Homo sapiens): relations recorded in curated interaction databases

CAAP1 interacts with ACTN1 (BioGRID) [PMID 35271311]; AKAP17A (IntAct/BioGRID) [PMID 28514442, 33961781]; APP (BioGRID) [PMID 21832049]; ATG16L1 (BioGRID) [PMID 30196744]; BRD2 (BioGRID) [PMID 31753913]; BRD3 (BioGRID) [PMID 31753913]; CPSF6 (BioGRID) [PMID 35271311]; CTBP2 (BioGRID) [PMID 30585266]; DDRGK1 (BioGRID) [PMID 32807901]; DDX23 (BioGRID) [PMID 34079125]; DDX39B (BioGRID) [PMID 35271311]; DLST (IntAct/BioGRID) [PMID 29128334]; ELAVL1 (BioGRID) [PMID 19322201]; ESR1 (IntAct/BioGRID) [PMID 31527615]; ESR2 (BioGRID) [PMID 29509190]; IKBKG (IntAct/BioGRID) [PMID 26496610]; ING5 (BioGRID) [PMID 33961781]; JMJD6 (IntAct/BioGRID) [PMID 28514442, 33961781]; KAT7 (IntAct/BioGRID/HPRD) [PMID 16169070]; KLHL28 (BioGRID) [PMID 33961781]; NDEL1 (IntAct) [PMID 31413325]; NR2C2 (BioGRID) [PMID 30463901]; OGT (BioGRID) [PMID 32994395]; PTN (IntAct/BioGRID/HPRD) [PMID 16169070]; RAF1 (BioGRID) [PMID 36244648].
CAAP1 interacts with RBM33 (BioGRID) [PMID 35271311]; RBM39 (BioGRID) [PMID 35271311]; RTCB (BioGRID) [PMID 35271311]; SERBP1 (BioGRID) [PMID 28695742]; SNRNP70 (BioGRID) [PMID 29802200]; SNRPA (BioGRID) [PMID 35271311]; SNRPB (BioGRID) [PMID 35271311]; STAU1 (BioGRID) [PMID 36232890]; THOC1 (IntAct/BioGRID) [PMID 26496610]; UBR5 (BioGRID) [PMID 31365120]; VCP (BioGRID) [PMID 23383273]; XRCC4 (IntAct/BioGRID/HPRD) [PMID 16169070]; XRCC6 (BioGRID) [PMID 30585729]; ZRANB1 (BioGRID) [PMID 35944360].